GO term: regulation of neutrophil chemotaxis
Species: Gallus gallus
Database: Gene Ontology annotations
Description: Any process that modulates the frequency, rate, or extent of neutrophil chemotaxis. Neutrophil chemotaxis is the directed movement of a neutrophil cell, the most numerous polymorphonuclear leukocyte found in the blood, in response to an external stimulus, usually an infection or wounding.
Identifier: GO:0090022
Parent terms: is a regulation of granulocyte chemotaxis; is a regulation of neutrophil migration
Regulates: regulates neutrophil chemotaxis
Child terms with annotated genes: positive regulation of neutrophil chemotaxis (9); negative regulation of neutrophil chemotaxis (2)
Aspect: biological process
Evidence codes: IEA electronic annotation

Genes annotated directly (3):
- BST1 (bone marrow stromal cell antigen 1): involved in, IEA
- JAM3 (junctional adhesion molecule 3): involved in, IEA
- MPP1 (membrane palmitoylated protein 1): involved in, IEA

Further genes annotated to more specific terms (11):
C1QBP, RIPOR2, RAC1, CD74, DAPK2, MCU, DNM1L, NCKAP1L, MOSPD2, TNFAIP6, SLIT2
